# alcoholic hepatitis

Organism: Rattus norvegicus
Source: Alliance of Genome Resources disease annotations
Evidence codes: IEA electronic annotation; IEP expression pattern

INFLAMMATION of the LIVER due to ALCOHOL ABUSE. It is characterized by NECROSIS of HEPATOCYTES, infiltration by NEUTROPHILS, and deposit of MALLORY BODIES. Depending on its severity, the inflammatory lesion may be reversible or progress to LIVER CIRRHOSIS.

Associated genes (34):
- Abcb11 (ATP binding cassette subfamily B member 11): marker, IEP PMID:27939985
- Agt (angiotensinogen): marker via orthology, IEA based on AGT (Hsa)
- Ahr (aryl hydrocarbon receptor): marker via orthology, IEA based on AHR (Hsa)
- Akt1 (AKT serine/threonine kinase 1): marker via orthology, IEA based on AKT1 (Hsa)
- Alb (albumin): marker via orthology, IEA based on ALB (Hsa)
- App (amyloid beta precursor protein): marker, IEP PMID:36187787
- Ccl12 (C-C motif chemokine ligand 12): marker via orthology, IEA based on CCL2 (Hsa)
- Ccl2 (C-C motif chemokine ligand 2): marker via orthology, IEA based on CCL2 (Hsa)
- Ccl3 (C-C motif chemokine ligand 3): marker via orthology, IEA based on CCL3 (Hsa)
- Ccl5 (C-C motif chemokine ligand 5): marker, IEP PMID:31258651
- Col1a1 (collagen type I alpha 1 chain): marker via orthology, IEA based on COL1A1 (Hsa)
- Cpt1a (carnitine palmitoyltransferase 1A): marker, IEP PMID:27939985
- Cyp7a1 (cytochrome P450 family 7 subfamily A member 1): marker, IEP PMID:27939985
- Ddr1 (discoidin domain receptor tyrosine kinase 1): marker via orthology, IEA based on DDR1 (Hsa)
- Fas (Fas cell surface death receptor): marker, IEP PMID:27939985
- Fgf19 (fibroblast growth factor 19): marker, IEP PMID:27939985
- Icam1 (intercellular adhesion molecule 1): marker via orthology, IEA based on ICAM1 (Hsa)
- Il13 (interleukin 13): marker, IEP PMID:16698589
- Il18 (interleukin 18): marker via orthology, IEA based on IL18 (Hsa)
- Il6 (interleukin 6): marker, IEP PMID:35733194
- Lrp1 (LDL receptor related protein 1): marker, IEP PMID:36187787
- Nfkb1 (nuclear factor kappa B subunit 1): marker, IEP PMID:27939985
- Nfkbia (NFKB inhibitor alpha): marker, IEP PMID:27939985
- Nlrp3 (NLR family, pyrin domain containing 3): marker, IEP PMID:27939985
- Nqo1 (NAD(P)H quinone dehydrogenase 1): marker via orthology, IEA based on NQO1 (Hsa)
- Nr0b2 (nuclear receptor subfamily 0, group B, member 2): marker, IEP PMID:27939985
- Nr1h4 (nuclear receptor subfamily 1, group H, member 4): marker, IEP PMID:27939985
- Ppara (peroxisome proliferator activated receptor alpha): marker, IEP PMID:27939985
- Sell (selectin L): marker via orthology, IEA based on SELL (Hsa) | marker, IEP PMID:9835285
- Slc10a1 (solute carrier family 10 member 1): marker, IEP PMID:27939985
- Srebf1 (sterol regulatory element binding transcription factor 1): marker, IEP PMID:27939985
- Tlr4 (toll-like receptor 4): marker, IEP PMID:35733194
- Tnf (tumor necrosis factor): marker, IEP PMID:27939985; IEP PMID:35733194
- Vwf (von Willebrand factor): implicated via orthology, IEA based on VWF (Hsa) | marker via orthology, IEA based on VWF (Hsa)

Identifier: DOID:12351
Synonyms: acute alcoholic hepatitis; acute alcoholic liver disease; chronic alcoholic hepatitis
Parent terms: is a alcohol-associated liver disease; is a hepatitis
